microRNA set: response to toxic substance (GO:0009636)
Species: Mus musculus
Database: miEAA, GO Annotations indirect mature

microRNAs (125):
mmu-let-7b-5p, mmu-miR-10a-5p, mmu-miR-10b-5p, mmu-miR-1187, mmu-miR-1195, mmu-miR-1199-5p, mmu-miR-122-5p, mmu-miR-124-3p, mmu-miR-1264-3p, mmu-miR-129-1-3p, mmu-miR-129-2-3p, mmu-miR-129-5p, mmu-miR-136-5p, mmu-miR-148a-3p, mmu-miR-148b-3p, mmu-miR-149-5p, mmu-miR-152-3p, mmu-miR-155-5p, mmu-miR-15a-5p, mmu-miR-16-5p, mmu-miR-17-5p, mmu-miR-181a-5p, mmu-miR-1896, mmu-miR-1897-3p, mmu-miR-1904,
mmu-miR-1927, mmu-miR-1933-3p, mmu-miR-194-5p, mmu-miR-1946a, mmu-miR-1955-5p, mmu-miR-195a-5p, mmu-miR-1960, mmu-miR-19b-3p, mmu-miR-204-5p, mmu-miR-205-5p, mmu-miR-210-3p, mmu-miR-214-3p, mmu-miR-221-3p, mmu-miR-223-3p, mmu-miR-23a-3p, mmu-miR-23b-3p, mmu-miR-24-3p, mmu-miR-26a-5p, mmu-miR-27a-3p, mmu-miR-290a-5p, mmu-miR-292a-5p, mmu-miR-297a-5p, mmu-miR-297b-3p, mmu-miR-298-5p, mmu-miR-301b-3p,
mmu-miR-3064-5p, mmu-miR-3065-5p, mmu-miR-3082-5p, mmu-miR-3085-3p, mmu-miR-3087-3p, mmu-miR-3089-5p, mmu-miR-3097-3p, mmu-miR-3098-3p, mmu-miR-30e-5p, mmu-miR-3105-3p, mmu-miR-3108-5p, mmu-miR-3110-5p, mmu-miR-329-3p, mmu-miR-339-5p, mmu-miR-340-5p, mmu-miR-342-3p, mmu-miR-344d-3p, mmu-miR-344e-3p, mmu-miR-3470b, mmu-miR-3473c, mmu-miR-3473d, mmu-miR-34a-5p, mmu-miR-350-3p, mmu-miR-362-3p, mmu-miR-362-5p,
mmu-miR-375-3p, mmu-miR-377-3p, mmu-miR-378a-3p, mmu-miR-410-3p, mmu-miR-425-5p, mmu-miR-429-3p, mmu-miR-449a-5p, mmu-miR-450b-3p, mmu-miR-451a, mmu-miR-455-3p, mmu-miR-466a-3p, mmu-miR-466a-5p, mmu-miR-466d-3p, mmu-miR-466d-5p, mmu-miR-466e-3p, mmu-miR-466e-5p, mmu-miR-466i-3p, mmu-miR-466i-5p, mmu-miR-466k, mmu-miR-466l-3p, mmu-miR-466l-5p, mmu-miR-466n-3p, mmu-miR-466p-5p, mmu-miR-466q, mmu-miR-467a-5p,
mmu-miR-467f, mmu-miR-467g, mmu-miR-497a-5p, mmu-miR-503-5p, mmu-miR-5101, mmu-miR-511-3p, mmu-miR-5125, mmu-miR-5128, mmu-miR-546, mmu-miR-615-5p, mmu-miR-665-3p, mmu-miR-669m-3p, mmu-miR-674-5p, mmu-miR-706, mmu-miR-709, mmu-miR-712-5p, mmu-miR-758-3p, mmu-miR-760-5p, mmu-miR-761, mmu-miR-7a-5p, mmu-miR-7b-5p, mmu-miR-804, mmu-miR-875-3p, mmu-miR-876-5p, mmu-miR-9-5p
